Organism: Homo sapiens
Source: ChEA3 tissue library, osteoblast
Content: genes co-expressed with the factor in samples of this tissue

Co-expressed genes (299):
CPSF4, CD74, MCOLN3, RP11-536C10.19, HLA-DRB1, MTRNR2L4, MED15P1, ILDR2, LLNLF-173C4.1, MED15P6, ARHGAP22, ITPR3, UPP1, RP11-34P13.15, NBEAP3, NF1P4, HLA-DRB5, HLA-DPA1, IBSP, AL589743.1, SPP1, C3orf80, RP11-536C10.10, CTD-2287O16.1, SLC49A3,
IRX3, SH3TC1, DCDC2, PLA2G5, MED15P7, LCNL1, BGLAP, AC114755.4, GAS7, GJB2, HLA-DRB8, SLC20A1, RBPJP7, ACP7, HLA-DPB1, RP1-200G19.1, FAM157A, SPRR2D, RP11-34P13.16, CPNE7, TRIM54, HLA-DRB7, AP000859.4, PNKP, HLA-DRA,
CTD-2350C19.5, ETV1, RIN1, RBM22P3, THEMIS2, CES5AP1, FRG1GP, COL10A1, CCN6, SIRT7, TNFSF18, RP11-305L7.5, RP11-703I16.3, RP11-366M4.15, RPS23P8, ARHGAP27, DNM1P33, DUXAP8, INA, SNX18P26, MAPKAPK3, FUCA2, DMRTA2, HGS, VAC14,
DUXAP9, CYCSP27, RBPJP5, RP5-1168A5.1, AC009060.2, CLBA1, NF1P6, FRMD7, RP11-927P21.9, ATAD3B, AMDHD2, NBPF4, RPL36AP6, FAM111A, CATSPERQ, AZIN2, RP1-241P17.4, MTRNR2L2, XAF1, LINC00328-2P, P2RX6, IQCJ, FRMD5, SLC29A1, RP11-206L10.2,
CYP4F35P, AC104076.2, TRIM39, MILR1, AQP1, ACAD8, RP11-803A13.1, CNIH3, SMKR1, KCP, STX1A, MLPH, RP11-92C4.4, RP11-309L24.4, AC145212.1, RFPL4AP3, RPSAP28, FERD3L, SPTBN5, GSAP, GLB1L3, RP11-317G22.2, CH507-42P11.8, AC079781.7, ABC13-48559800H2.2,
AC006115.6, AC006130.4, AC010525.5, AC092421.1, ATP5MC1P7, B3GNT2P1, CTB-10G5.1, CTC-575C13.4, CYCSP48, DEFB131A, FKBP4P7, HMGB1P48, HNRNPCL2, IGKV2-28, IGLC6, FAM30C, LARP7P1, MTND3P1, PRDX3P3, PRY, RIOK3P1, RP1-152L7.9, RP11-12A20.11, RP11-178A10.3, RP11-1H8.6,
RP11-256G5.1, RP11-265G8.3, RP11-311H10.7, RP11-312B18.1, RP11-32B5.2, RP11-357E16.1, RP11-403B2.3, RP11-726G23.11, RPL17P11, RPL23AP10, SLC9A3P1, TBXT, UBE2Q2P8, UGT2A3P7, HOXB2, VARS2, AP000860.2, PDLIM1P3, POLR3GP2, RP11-479A21.1, FLVCR2, GET4, GLB1L2, HPCAL1, FCF1P4,
RP11-748L13.7, RP11-927P21.4, ENPP5, ROBO4, HSPE1P10, AP000349.1, AP000349.2, KCNS1, CTSS, HLA-A, GBA1LP, NECTIN4, SCRN2, DDX11, GOLM1, RP11-160C18.5, STRIP2, TRIM25, CCNO, KLKB1, HOXC9, SPAG17, ZBTB7C, MXRA5Y, SLX1A,
MYL12BP3, SLC25A37, RFNG, ANKRD30BP1, VDR, NLRC5, SLC2A8, AC255093.2, DRC4, OGFOD2, APOL1, RP11-496I2.5, NIBAN2, PRCD, RP11-757O6.6, PRELID1P1, AAAS, CRYBB2, CCDC154, TMEM44, SEMA7A, VEGFB, AP5Z1, UBXN11, RPL21P6,
GS1-393G12.13, RP11-75L1.2, FCHSD1, IQSEC2, TPRN, NINJ2, LRRC37A13P, CTD-2182N23.1, DASS-397D15.5, TMEM255B, WASH2P, ABHD16B, OR4V1P, CNTROB, EGFLAM, ZNF365, LOC440461, HLA-DRB3, MAST2, RP11-371A22.1, MYL5, RILP, NAGK, CFAP99, DEFB135,
MTCO3P23, MTND3P5, RPS29P20, LA16C-60H5.7, RP11-144M17.1, RPSAP11, SYNE4, SNAP25, TP53I13, SFXN5, C10orf55, PPP1R16A, IFT27, PGAM1P7, SUMO2P1, PABPC1L, DPP9, ULK3, WDR45, ALKBH6, GBA1, CCDC74B, PARP10, TTLL10, DUSP4,
CFAP119, CD63, KAAG1, RHBDF1, ANO5, OSBPL3, STX4, ZACN, AL132640.1, ABCC3, GDF15, SLC22A15, ADPRS, DCSTAMP, CHST13, SETD4, F2RL1, CLCN7, CDK18, RHOT1P1, WDFY2, CARD9, ASPSCR1, POLL

Transcription factor: RFX8 (regulatory factor X8)
